# Childhood absence epilepsy

Organism: Homo sapiens
Source: Orphanet rare diseases and associated genes

An idiopathic generalized epilepsy characterized by the appearance in an otherwise healthy child of multiple per day typical absence seizures. Epilepsy remits in the majority of children, at later by early adolescence.

Associated genes (5):
- CACNA1H (calcium voltage-gated channel subunit alpha1 H): candidate gene tested, (not yet assessed) PMID:12891677
- GABRA1 (gamma-aminobutyric acid type A receptor subunit alpha1): candidate gene tested, (not yet assessed) PMID:16718694
- GABRB3 (gamma-aminobutyric acid type A receptor subunit beta3): major susceptibility factor, PMID:18514161 PMID:20550555
- GABRG2 (gamma-aminobutyric acid type A receptor subunit gamma2): candidate gene tested, (not yet assessed)
- JRK (Jrk helix-turn-helix protein): candidate gene tested, (not yet assessed) PMID:11463517

Identifier: ORPHA:64280
Parent terms: is a Neurological channelopathy of the central nervous system due to a genetic calcium channel defect; is a Neurological channelopathy of the central nervous system due to a genetic GABA receptor defect; is a Childhood-onset epilepsy syndrome
